# focal segmental glomerulosclerosis 2

Organism: Homo sapiens
Source: Alliance of Genome Resources disease annotations
Evidence codes: IAGP association of genotype and phenotype; IEA electronic annotation

A focal segmental glomerulosclerosis that has material basis in a mutation of the TRPC6 gene on chromosome 11q22.1.

Associated genes (1):
- TRPC6 (transient receptor potential cation channel subfamily C member 6): implicated, IAGP | implicated via orthology, IEA based on Trpc6 (Mmu)

Identifier: DOID:0111129
Synonyms: FSGS2; TRPC6-RELATED CONDITION; TRPC6-RELATED DISORDERS
Parent terms: is a autosomal dominant disease; is a focal segmental glomerulosclerosis
